# cellular response to misfolded protein (GO:0071218)

Organism: Saccharomyces cerevisiae
Source: YeastEnrichr library GO Biological Process 2018
Set type: genes annotated to a Gene Ontology biological process

Genes (21):
- IML2 (Iml2p)
- UBC4 (E2 ubiquitin-conjugating protein UBC4)
- PMT6 (dolichyl-phosphate-mannose-protein mannosyltransferase PMT6)
- YHB1 (flavohemoglobin)
- SIS1 (type II HSP40 co-chaperone SIS1)
- KRE5 (Kre5p)
- STS1 (Sts1p)
- CDC48 (AAA family ATPase CDC48)
- FES1 (Hsp70 nucleotide exchange factor FES1)
- PMT2 (dolichyl-phosphate-mannose-protein mannosyltransferase PMT2)
- SAN1 (ubiquitin-protein ligase SAN1)
- UBR1 (E3 ubiquitin-protein ligase UBR1)
- PMT3 (dolichyl-phosphate-mannose-protein mannosyltransferase PMT3)
- UBR2 (putative ubiquitin-protein ligase UBR2)
- VMS1 (Vms1p)
- PMT1 (dolichyl-phosphate-mannose-protein mannosyltransferase PMT1)
- TMC1 (Tmc1p)
- GIM3 (tubulin-binding prefolding complex subunit GIM3)
- UFD1 (polyubiquitin-binding protein UFD1)
- NPL4 (nuclear protein localization protein 4)
- RAD6 (E2 ubiquitin-conjugating protein RAD6)
